# negative regulation of cell adhesion involved in single-species biofilm formation

Organism: Candida tropicalis MYA-3404
Source: Gene Ontology annotations
Aspect: biological process
Evidence codes: IEA electronic annotation

Any process that stops, prevents or reduces the frequency, rate or extent of cell adhesion involved in single-species biofilm formation.

Genes annotated directly (1):
- TPK1 (cAMP-dependent protein kinase catalytic subunit TPK1): acts upstream of or within, IEA

Identifier: GO:1900188
Synonyms: down regulation of cell adhesion involved in single-species biofilm formation; down-regulation of cell adhesion involved in single-species biofilm formation; downregulation of cell adhesion involved in single-species biofilm formation
Parent terms: is a negative regulation of cell-substrate adhesion
Regulates: negatively regulates cell adhesion involved in single-species biofilm formation
